Organism: Homo sapiens
Source: Enrichr library Rummagene transcription factors
Set type: gene sets mined from supplementary tables of open-access papers
Resource: https://rummagene.com/

Genes (185):
AFF4 AKAP11 AP3B1 ARFGEF2 ARHGAP9 ARRB1 ATF2 ATP2B4 BABAM1 BCL10 BCL3 BCLAF1 BCOR BOD1L1 BUD13 CANX CAP1 CCAR2 CCDC12 CCDC43 CCDC88B CCNL2 CD44 CDC42EP3 CDKN2AIP
CEP170 CHAMP1 CHMP2B CHMP3 CLCN7 CNKSR3 CNOT2 CTR9 CUL4A DAB2 DBNL DDX55 DIDO1 DNTTIP2 DOK3 DVL3 EAF1 EIF3B EIF3C EIF3CL EIF5B EPB41 EPS15L1 ERF FMNL1
FNBP1 GPATCH8 GPR35 GTF2F1 HERC1 HERC2 HIRIP3 HMGCS1 HNRNPA1 HNRNPA1L2 HNRNPA1L3 HNRNPC HNRNPCL1 HNRNPCL2 HNRNPCL4 HSP90AA1 HSP90AA4P HSP90AB1 HSP90AB3P IL16 INTS10 IRAG2 IRF2BP1 KCTD12 KIAA0930
LAMA5 LARP1 LARP7 LBR LCP2 LIN28B LSP1 LTB4R LYN MAP3K2 MARCKSL1 MBP MEF2A MFAP1 MICALL1 MINK1 MKI67 MPHOSPH8 MRE11 MSL2 MYCBP2 MYO18A N4BP1 NDRG2 NFATC2
NIBAN1 NSUN2 NUCKS1 NUCLEOLIN OTUD4 OXSR1 PAK1 PATL1 PDS5B PFKFB2 PFKFB3 PGM2 PGRMC1 PI4KA PILRB POGZ PPHLN1 PPIG PPP1R18 PRAM1 PRCC PRKD2 PRP4K PRRC2C PSME3
PTPN23 PVR PWP1 PXN RAB11FIP1 RALGAPA1 RALGAPA2 RASAL3 RB1 RBM25 RBM33 RBM39 RELL1 RNF103-CHMP3 RNF20 RNF31 RPL23A RPRD2 RPS3 RPS6 RPTOR RSF1 SAMD4B SH3BP1 SIPA1L1
SLC16A3 SLC29A1 SMARCA2 SMARCAD1 SNX5 SPN SPTBN1 SRC SRRM1 SSB STIM2 STK11IP STX12 STX7 SUN2 TBC1D10B TBC1D25 TBC1D4 TBC1D9B THRAP3 TMX1 TNFAIP3 TOP2A TP53BP1 UBE4B
UBR4 UNC93B1 USP15 USP39 VASP VIM WAPL ZBTB7A ZDHHC5 ZNF687

Gene list: PMC10350077-media-8.xlsx-PPM1D Tr LPS Vs Cont LPS-Gene Symbol 1 IRF6
Study: PMC10350077
